Organism: Homo sapiens
Source: Enrichr library lncHUB lncRNA Co-Expression
Set type: genes whose expression correlates most with the named gene across public RNA-seq samples
Resource: https://amp.pharm.mssm.edu/lnchub/

Genes (100):
ITIH1, N4BP2L2, PUS10, ANKRD36C, TAS2R3, TAS2R50, TAS2R30, SNX13, USP45, TAS2R4, ANKRD61, ADAM20, HAPSTR1, GCKR, VMP1, GYS2, SPDYE1, GDAP2, OR1L6, OCLM, TAS2R19, MBD5, TYW5, USF3, INTS6,
ACTR3C, C8A, EXPH5, PROC, PBOV1, KLKB1, GPR18, VPS13A, FSIP2, ABCA6, TAS2R31, TAS2R13, KCNRG, PRSS48, CCDC144A, KIAA0825, GPR82, RC3H1, DIP2C-AS1, TLCD4, LCOR, UGT2B10, ZBED6, RGPD3, UBN2,
ZNF91, C11orf65, GPR52, SPMIP2, PHC3, MAP3K2, GCNT7, SLC10A5, ZBTB37, ANKAR, DGKH, ABCG5, NR1I3, ANKRD36B, DNAH14, NOTCH2NLA, VPS13C, BIRC6, ZBTB25, AGXT, SPDYE5, UPB1, INO80D, ZNF460, SEPSECS,
NFAT5, SLC9C1, SLC27A5, ABCG8, IL27, WDR74, LIN7C, CD200R1L, POU5F2, CCDC7, BRWD1, SUMO4, NUDT13, SHPRH, TMEM161B, ZNF451, SPATA6L, NEBL, TAS2R46, SPATA31G1, TOR1AIP2, ZNF717, ITIH4, ANKRD36, PON1

Set: DOCK9-AS1
